GO term: response to hydroxyisoflavone
Species: Rattus norvegicus
Database: Gene Ontology annotations
Description: Any process that results in a change in state or activity of a cell or an organism (in terms of movement, secretion, enzyme production, gene expression, etc.) as a result of a hydroxyisoflavone stimulus.
Identifier: GO:0033594
Parent terms: is a response to phenylpropanoid; is a response to ketone
Child terms with annotated genes: response to genistein (19); cellular response to hydroxyisoflavone (2)
Aspect: biological process
Evidence codes: IEP expression pattern

Genes annotated directly (2):
- Bglap (bone gamma-carboxyglutamate protein): involved in, IEP PMID:19695348
- Egfr (epidermal growth factor receptor): involved in, IEP PMID:21254785

Further genes annotated to more specific terms (19):
- Abcb1b (ATP-binding cassette, sub-family B member 1B)
- Ager (advanced glycosylation end product-specific receptor)
- Brca1 (BRCA1, DNA repair associated)
- Ccnd2 (cyclin D2)
- Cdkn1b (cyclin-dependent kinase inhibitor 1B)
- Cyp11a1 (cytochrome P450, family 11, subfamily a, polypeptide 1)
- Cyp1a1 (cytochrome P450, family 1, subfamily a, polypeptide 1)
- Cyp2d2 (cytochrome P450, family 2, subfamily d, polypeptide 2)
- Cyp3a23-3a1 (cytochrome P450, family 3, subfamily a, polypeptide 23-polypeptide 1)
- Esr2 (estrogen receptor 2)
- F7 (coagulation factor VII)
- Fga (fibrinogen alpha chain)
- Gstm2 (glutathione S-transferase mu 2)
- Il4 (interleukin 4)
- Mmp14 (matrix metallopeptidase 14)
- Oxt (oxytocin/neurophysin I prepropeptide)
- Oxtr (oxytocin receptor)
- Pdia3 (protein disulfide isomerase family A, member 3)
- Tg (thyroglobulin)
